ZNF449 (zinc finger protein 449)
Homo sapiens, ChEA3 tissue library, all tissues

Content: genes co-expressed with the factor in samples of this tissue

Co-expressed genes (300):
RTL9, VN1R51P, VN1R48P, KRT74, RP11-758G22.2, WT1, SUSD3, CSDC2, HLTF, GNA14, ELOVL2, WSB1, SRP9, AMHR2, CDC23, FNBP1L, NREP, FATE1, SERPINA5, PLAC1, GATA5, KLHL7, VPS35, RO60, ZBTB21,
SPG7, ORC3, REEP6, JAKMIP2, ZNF177, RP11-203I16.7, HSPA13, RAB1A, UBE2E3, SLC52A3, TET1, GSTA4, TMPRSS11CP, GATA4, DNAL4, TDG, ZFAND5, NUDT11, ATF7IP, USP33, HNRNPC, PCDHB2, FBXO21, MLLT11, CDH2,
PJA1, GCNT2, FAM114A2, INHA, ARMCX2, RP4-569D19.5, IGHMBP2, SGCB, CXADR, PHF6, PAIP1, AASDHPPT, TUSC3, UBE2D1, HSDL1, GET1, ARMC2, GSX2, RP11-529A4.7, COQ9, SMARCAD1, CBX5, TMEM184C, MOB4, CDO1,
SC5D, TLCD4-RWDD3, PPP2R3A, LRRTM1, PLS3, MAGED2, KDM5B, ATXN7L3B, CCP110, TUBB2B, OBI1, RCN2, ZNF209P, TPGS2, YWHAQ, RNF146, PLEKHG1, VBP1, OPN3, REEP1, ZMYM1, PCCB, STARD3NL, MAGED1, LMBR1,
ZNF549, SKP1, ERCC8, ZNF582, GMFB, ZNF501, MTRNR2L12, ST8SIA2, CNN3, ATAD1, LHX8, BEX4, MARCHF6, ABHD10, MRFAP1L1, FZD3, ZNF883, ZNF30, SLC16A14, CCNG1, POGLUT2, ROBO1, EPHA3, TECTA, NONO,
P4HA1, LHFPL6, SUMO2, PRPF40A, CRMP1, TSG101, TUBA1A, FXYD6, ZC4H2, ASF1A, GDAP1, PAIP2, PSMC6, EXOC1, DPH6, IP6K2, ZNF627, FAM220A, AC007559.1, BTF3L4, PEX11G, EXOC5, HNRNPH2, SQLE, MAGED4B,
EIF4G2, AKIRIN2, ZNF215, GAD1, INA, UBE2V2, SFXN1, TMSB15A, GPR6, PGK1, ZFYVE21, HNRNPDL, HMGN1, POLI, NSUN6, DCP2, SPIN3, FAM171B, COG5, CNTNAP2, SMC3, ZSCAN26, RP11-195E2.1, SEPTIN7, NHLRC2,
MMUT, OTX2, PCDHGB4, MORF4L1, RSPRY1, RBBP4, PCDHB15, RP11-15K19.2, MOXD1, CITED1, ZNF555, BCAS2, FIGNL1, MANEA, ZNF93, SS18, HNRNPR, FSHR, HSF2, RP1-7G5.5, C18orf32, NUDT10, STIL, ELOVL4, HACD3,
SERINC1, ZBTB16, DYNC1LI1, SMARCA5, LYSMD3, PCDH18, CTB-50E14.5, PSMC1P1, DDIAS, BTG4, RDX, CLEC4M, RPL23AP30, PTBP2, TAF7, SHPRH, PDIK1L, GPBP1, OOSP1, SMYD3, RTCA, SAMTOR, TMEM35A, TSPAN6, PGAP1,
ZNF43, RP11-318K12.3, NRCAM, VPS26A, ZNF254, UBE2N, DMAP1, DLGAP5, RP1-253B10.1, CDK17, EID1, CUL5, CALM2, NOSTRIN, PSPHP1, SCOC, ARHGAP12, UFSP2, HPRT1, CXADRP1, ATAT1, SMARCE1, MARCHF7, NR2E1, ZNF821,
ZNF708, APBB2, RP3-454G6.2, CADM1, DEPDC7, RRAGA, BCL2L10, SEPTIN2, TBP, MTCP1, FBXO16, PCMT1, VDAC2, ZSWIM5, DDX5, OOSP2, NAP1L3, EBLN1, LYPLA1, STARD4, SNX14, EXTL2, THOC2, RFX3, CCNJ,
WASF1, FDFT1, MARCHF5, PCDH11X, CCDC14, C6orf52, KIF5B, NIPSNAP1, PTTG1, ZNF260, DPYSL5, ADH5, ZNF415, HSD17B3, AC087163.2, SP3, ZNF24, LIN28B, ZNF227, FEZF1, GATM, ENAH, PCDHB14, RWDD3, BNIP3P1
